# Neutropenia

Organism: Homo sapiens
Source: Enrichr library DisGeNET
Set type: genes associated with a disease
Resource: https://www.disgenet.org

Genes (177):
ABCB1, ABCC1, ABCC2, ABCG2, ACKR1, ADA2, ADK, ADM, AICDA, AP3B1, ARR3, ASXL1, B3GAT1, BCL2, BOC, BRCA2, BTK, C5, C5AR1, CAMP, CASP3, CASR, CD177, CD34, CD40LG,
CD79B, CDA, CDC42, CES1, CGA, CHPT1, CREBZF, CRP, CSF1, CSF2, CSF3, CSF3R, CTLA4, CTNNB1, CXADR, CXADRP1, CXCR4, CYP2A6, CYP2C8, CYP39A1, CYP3A4, CYP3A5, DAPK1, DDX53, DHDDS,
DNM2, DPYD, ELANE, EPCAM, EPO, ERCC1, ERCC2, ERCC4, ERCC5, ESR1, FCGR2B, FCGR3A, FCGR3B, FHL3, FLOT2, FLT3, FUT1, G6PC1, G6PC3, GATA2, GFI1, GINS1, GPT, GRK3, GSTM1,
GSTP1, GSTT1, HAX1, HLA-DQB1, HLA-DRB1, HNF4A, HOXD13, ICOS, IFNA1, IFNA13, IFNA2, IFNAR1, IFNG, IL10, IL11, IL1B, IL6, IMPDH2, ITPA, JAGN1, JPT1, KIF23, KRAS, LAMC2, LEF1,
MBL2, MCPH1, MDM2, MET, MMP2, MSH6, MTHFR, MTR, N4BP2L2, NCAM1, NOD2, NOTCH2, NOTCH2NLA, NOTCH2NLB, NOTCH2NLC, NR1I2, NR1I3, NUP98, PARP1, PDE4B, PIGA, PON1, PRKAR1A, PSMD3, PTAFR,
QTRT1, REV1, RPS14, RRM1, SBDS, SELE, SLC17A5, SLC28A1, SLC28A3, SLC29A1, SLC35A2, SLC37A4, SLC45A2, SLCO1B1, SLCO1B3, SMARCD2, SOCS3, SPG7, SRP54, SSB, STAT2, STAT3, STAT5B, TAFAZZIN, TDP1,
TFF1, TGFB1, THAS, THPO, TLR4, TMTC3, TNF, TNFRSF10A, TOP1, TP53, TPMT, TRAF6, TRBV20OR9-2, TRIM13, TYMS, UGT1A, UGT1A1, UMPS, USB1, USP14, VPS13B, WAS, XPC, XRCC1, YME1L1,
ZIC3, ZRSR2
